Gene set: Spinal nucleus of the trigeminal, oral part, middle dorsomedial part, dorsal zone
Species: Mus musculus
Database: Enrichr library Allen Brain Atlas
Set type: genes expressed above or below the brain average in a brain structure
Resource: http://www.brain-map.org/

Up-regulated or higher (301):
LOC101928761, Gpr157, Daxx, Tmem207, Phkg1, Pcsk7, Cyth1, Fam78b, Ino80d, Dcp2, Noxo1, Cox11, Gys1, Zmym1, Cd109, C15ORF43, Tekt5, Krt26, Ddx51, Vash2, Aoc2, Saxo6, KIAA0586, Scamp2, Csnk1g2,
Klhl6, Ppig, Tent5d, Baz2b, Smpdl3b, Tal2, Hjurp, Syt3, Clcn6, Litaf, Mrpl37, Eif5, Dusp22, Sowahd, Med4, Abcc10, Acoxl, Zfp511, Pstpip2, Nr1h2, Zfp329, Tnni1, Zfp654, Rarres1, Plcd4,
Mat1a, Erbin, M6pr, Cpvl, Cdc14a, Pfn3, C5ar1, Sec31a, Thtpa, Tmem86b, Fam171a2, Polm, Snip1, Nsmaf, Nek4, Bet1l, Bcl7b, Kif3b, Pld1, Bahcc1, Recql, Rbak, Zfp629, Birc3, Dhtkd1,
C11ORF73, Slc38a9, Kctd8, Dok4, Zfyve9, S100a3, Phox2b, Dgat1, Zmat1, Ccdc117, Mtf2, Cdx2, Gsc, Actbl2, Gbx2, Rpp14, Eci2, Kcnj13, Iqcb1, Bud23, C5ORF47, Itgb3bp, Fbxo24, C6ORF47, Hccs,
Cep290, Ganc, Wdr59, Mutyh, Ccr7, Tigd3, Pcdhgb5, Fbln7, C9ORF50, Rxfp2, Mrm1, E2f2, Ankrd16, Ddx47, Bcl2, Ptger4, Mphosph9, Per3, Cenpl, Pfdn2, Brcc3, Dok3, Trpm2, Pex14, Or13g1,
Best2, Nr1i3, Tbx15, ZNF502, Trex2, Cdx4, Pmel, Mtpap, Ccna2, Eaf1, Itpkc, C10ORF10, Scrn2, Traf1, Gmpr, Kcnq4, Megf11, Pigo, Cgnl1, Hspb2, Klf8, Kifc3, Rsad1, Ulk1, Mafb,
Fbxo40, Pms2, Tmem102, Kcnmb1, Sec14l4, Utp6, C2ORF47, P2ry2, Ccr3, Dis3, Asxl2, Ercc5, Smc6, Sftpc, Ywhaq, Khk, C4ORF47, Zdhhc1, Gp6, Mrpl47, Spr, Itga2, St6galnac1, Paqr4, Lipa,
Tbc1d2, Evi2a, Snrpd1, Slc39a9, Prcp, Cyb5r2, Mrps2, Zfp637, Ndufs6, Nop14, Cpne3, Spdya, Tti2, Phf6, Bcas1, Krt13, Cited1, Calhm4, Glis2, ZNF449, Castor1, Chrm2, Sdf2, Tas1r3, Pde11a,
Tmx3, Naalad2, Tsen15, Rnaseh2a, Gen1, Ppl, Ap2m1, Ccdc68, Fam120b, Bnc2, Serpine1, Prop1, Pemt, Scamp1, Phospho1, Cwf19l2, Ptger1, Gpr183, Rxrb, Tnk2, C2cd3, Fbxo5, LOC100129361, Fchsd1, ZNF398,
Siglec1, Snrnp25, Blvra, Eya4, Hsdl1, Ankrd9, Tlx1, Smyd4, Wdr81, Atp1b3, Pstk, Mrpl46, Glud1, Casp9, Pax8, Ube2v2, Itga9, Asb17, OR11A1, B3galt5, Epc2, Dpp8, Hdx, Mogs, Thnsl1,
Erbb3, Thbs2, S1pr2, Eps8l1, Med20, Hoxc10, Lman2, ZNF646, Tpra1, Tnfaip8, Fchsd2, Tsks, Gdf3, Ribc2, N4bp2, Parva, Slc6a4, KIAA1919, Pomt1, Scaper, Diaph1, Chat, Chchd7, Galk2, Arid1a,
Fermt3, Eif1ad, C9ORF173, Vwa5b2, Tmem238, Rad1, Fam98c, Gemin7, Sall2, Dis3l, Bpifc, C3ORF62, Hibch, Epc1, Star, Atp6v1b1, Fgd1, Lsg1, Nol9, CST9L, Lipt2, Hmgxb4, Htra3, Lrrtm2, Kctd10,
Cpm

Down-regulated or lower (300):
C6ORF15, Ablim3, Slc1a7, Kirrel2, Ormdl2, Ppp1r27, Bpifb2, Lsr, Spink8, Bnip2, LOC101929327, Mad2l1, Ccdc17, C2ORF73, Hsf2, Gpr55, Prox1, Bpifa3, Tmem95, Fancc, DUSP13, Adsl, Fer1l5, Hyal4, Lrrc8d,
Cpne5, Klrb1, C7ORF25, Bex4, Sds, Nanog, Asxl3, Or52i2, Tsga13, Gsto2, C11ORF85, Rassf1, Slc1a5, Actl7b, Ucp1, Prr9, Nt5c2, Umod, Casp2, Gucy1b1, Cideb, Tmem53, Lrrc40, Sap30bp, Cimip2b,
Col8a1, Or10c1, Klf6, Krt40, Trib3, Ccl25, Frmpd2, Dpep2, Tlcd2, Dmbt1, Gnpnat1, Catsperg2, Npff, Crip1, Fam76a, Prph2, Epsti1, Il4, Xkr5, Cyb561d2, Slc5a8, Adgrf1, C11ORF91, Slc44a5, Ccdc134,
Ltbp2, Nt5dc3, COMMD3-BMI1, Syce1, Myom3, Pgk2, Ugt1a1, Plpp2, Ddx19a, Mical1, Wdpcp, Rcn3, Ntsr2, C2ORF88, Nupr1, Garin1b, Slc25a47, C2cd4a, Pcdhga6, Rnf2, Smc1b, Emp3, Slc10a5, Fam81b, Crybb2,
Tbc1d21, Commd2, Exoc6, Shisa2, Pdcl2, Gstm1, Stoml3, Or8d4, Gpr142, Lrrk2, Matn4, Foxg1, Csnk2a2, Scn7a, Irf6, Fcgr2b, Alkbh7, Pgap1, Npas2, Fbxo17, Cdc42ep2, Kctd21, Nlrc5, Cwc22, Lgsn,
Mn1, Gsg1, Rd3, Cyb5r4, Slc12a7, Tmem200a, Erg, Slc47a1, Zdhhc11, Il34, Plch1, Sult1c2, Depdc7, Poglut2, Csta1, Srsf9, Lars2, Myo1e, Eef1b2, Cldn6, TAS2R16, Qprt, Tmtc3, Cwf19l1, Zbtb5,
Hipk2, Gtf3a, C1qtnf2, Myh13, Sec31b, Ptgs2, Myod1, Mzf1, Slc30a1, Mcfd2, Farp2, Dapp1, Zfp641, Eif4enif1, Lzic, Tmem171, Trim27, Csf2ra, Garin5b, ZNF286A, Psmb10, Spata25, Fgd6, Slc25a35, TAS2R10,
Krcc1, Gemin4, Magt1, Taar9, Or14j1, Cd86, Nemp1, Tfap2d, Gfpt2, Gpr160, Lama4, Cenpn, Rhoh, Nod2, Lrat, Dclre1b, Unc5d, Rbm4b, Fblim1, Smad2, Tent5b, Syt9, Txnrd2, Lcn6, 1700024G13Rik,
Lrrc3b, Kif11, Crip3, Sestd1, Fam181b, Smagp, Pprc1, Xpo1, C1ORF50, Zfp354a, Fancl, Ttll6, Hoxa6, RSPH3, Acmsd, Sh3yl1, Ltbp1, Igsf6, Neurl2, Cpn1, Gda, Zfp36, C3ORF52, Popdc1, Cyp17a1,
Prrc1, Cdc6, Entpd5, C16ORF96, C1qtnf3, Fmnl3, CXORF66, C16ORF78, Utp23, Tdp1, Grxcr2, Zxdc, Alg9, Fxyd1, Suclg2, Lysmd3, Kcnh6, Arrdc5, Dnase1l3, CYP4F12, Mttp, Spn, Id2, Cdc42ep4, MRGPRX4,
Emcn, Oxgr1, Lyg2, Klhdc8b, Cgref1, Sytl4, Or51i2, Tpsg1, Hoxb1, Ebi3, Tnfsf4, Cntnap3, Taf12, Dapk2, Polr3f, Rhoc, Or11h6, Ifne, Cldn4, Sim1, C14ORF119, Agmo, Abca12, Cga, Zic5,
Tapbpl, Lrrc36, Lcn10, Mkrn1, Tmem220, Slc1a3, Casp7, Rfx2, Pcca, Tspan10, Rgs8, Kctd19, Ugt2a2, Ccdc18, Olah, Rin1, Pyroxd2, Slc25a38, Utp18, Rnf169, C8ORF76, Lax1, Or51d1, Cby1, Or56a4
